autosomal dominant intellectual developmental disorder 45
Xenopus tropicalis, Alliance of Genome Resources disease annotations

An autosomal dominant intellectual developmental disorder that has material basis in heterozygous mutation in the CIC gene on chromosome 19q13.

Identifier: DOID:0080236
Synonyms: autosomal dominant mental retardation 45; CIC-RELATED CONDITION; INTELLECTUAL DISABILITY, AUTOSOMAL DOMINANT 45; MRD45
Parent terms: is a autosomal dominant intellectual developmental disorder
Evidence codes: IEA electronic annotation

Associated genes (1):
- cic (capicua transcriptional repressor): implicated via orthology, IEA based on CIC (Hsa)
